Organism: Homo sapiens
Source: GTRD 20.06 (part 5 of 5)
Method: at least one ChIP-seq meta-cluster of the factor in the promoter, -1000 to +100 bp from the transcription start site

Bound genes, continued:
SERF2, SERGEF, SERINC1, SERINC3, SERINC4, SERINC5, SERP1, SERPINA1, SERPINB1, SERPINB6, SERPINB8, SERPINE1, SERPINE2, SERPINH1, SERPINI1, SERTAD1, SERTAD2, SERTAD3, SERTAD3-AS1, SESN1, SET, SETD1A, SETD1B, SETD2, SETD3,
SETD4, SETD5, SETD6, SETD9, SETDB1, SETDB2, SETMAR, SETX, SEZ6L2, SF1, SF3A1, SF3A2, SF3A3, SF3B1, SF3B2, SF3B3, SF3B4, SF3B5, SF3B6, SFI1, SFMBT1, SFPQ, SFR1, SFRP1, SFSWAP,
SFT2D1, SFT2D2, SFT2D3, SFTA1P, SFXN1, SFXN2, SFXN4, SFXN5, SGCB, SGCE, SGF29, SGK1, SGK2, SGK3, SGMS1, SGMS2, SGO1, SGO2, SGPL1, SGPP1, SGSH, SGSM1, SGSM2, SGSM3, SGTA,
SGTB, SH2B1, SH2B2, SH2D2A, SH2D4B, SH2D5, SH2D6, SH2D7, SH3BGR, SH3BGRL, SH3BGRL3, SH3BP1, SH3BP2, SH3BP4, SH3BP5, SH3BP5L, SH3D19, SH3GL1, SH3GLB1, SH3GLB2, SH3KBP1, SH3PXD2A, SH3PXD2B, SH3RF1, SH3RF2,
SH3RF3, SH3TC1, SH3TC2, SH3TC2-DT, SH3YL1, SHANK2, SHARPIN, SHB, SHC1, SHC4, SHCBP1, SHCBP1L, SHE, SHF, SHFL, SHISA4, SHISA5, SHKBP1, SHLD1, SHLD2, SHLD3, SHMT1, SHMT2, SHOC2, SHOX2,
SHPK, SHPRH, SHQ1, SHROOM1, SIAE, SIAH1, SIAH2, SIDT2, SIGLEC1, SIGMAR1, SIK2, SIK3, SIKE1, SIL1, SIM1, SIN3A, SIN3B, SINHCAF, SIPA1, SIPA1L1, SIPA1L3, SIRAL1, SIRAL2, SIRPA, SIRT1,
SIRT2, SIRT3, SIRT4, SIRT5, SIRT6, SIRT7, SIVA1, SIX1, SIX3-AS1, SIX4, SIX5, SKA1, SKA2, SKA3, SKAP2, SKI, SKIC2, SKIC3, SKIC8, SKIDA1, SKIL, SKP1, SKP2, SLAIN1, SLAIN2,
SLBP, SLC10A3, SLC10A7, SLC11A2, SLC12A2, SLC12A2-DT, SLC12A6, SLC12A8, SLC12A9, SLC12A9-AS1, SLC13A3, SLC15A4, SLC16A1, SLC16A13, SLC16A2, SLC16A3, SLC16A6, SLC17A5, SLC17A7, SLC18B1, SLC19A1, SLC19A2, SLC1A3, SLC1A4, SLC1A5,
SLC20A1, SLC20A2, SLC22A11, SLC22A15, SLC22A2, SLC22A31, SLC22A4, SLC22A5, SLC23A2, SLC24A1, SLC25A10, SLC25A11, SLC25A12, SLC25A13, SLC25A14, SLC25A15, SLC25A16, SLC25A17, SLC25A19, SLC25A20, SLC25A21, SLC25A22, SLC25A23, SLC25A24, SLC25A25,
SLC25A26, SLC25A28, SLC25A29, SLC25A3, SLC25A30, SLC25A32, SLC25A33, SLC25A36, SLC25A37, SLC25A39, SLC25A4, SLC25A40, SLC25A42, SLC25A43, SLC25A44, SLC25A45, SLC25A46, SLC25A48, SLC25A5, SLC25A5-AS1, SLC25A51, SLC25A53, SLC25A6, SLC26A1, SLC26A11,
SLC26A2, SLC26A6, SLC27A1, SLC27A2, SLC27A4, SLC27A5, SLC27A6, SLC28A2-AS1, SLC29A1, SLC29A2, SLC29A3, SLC2A1, SLC2A1-DT, SLC2A10, SLC2A11, SLC2A4, SLC2A4RG, SLC2A5, SLC2A8, SLC30A1, SLC30A4, SLC30A5, SLC30A6, SLC30A6-DT, SLC30A7,
SLC30A9, SLC31A1, SLC31A2, SLC33A1, SLC33A2, SLC35A1, SLC35A2, SLC35A3, SLC35A4, SLC35A5, SLC35B1, SLC35B2, SLC35B3, SLC35B4, SLC35C1, SLC35D1, SLC35D2, SLC35D4, SLC35E1, SLC35E2B, SLC35E3, SLC35E4, SLC35F2, SLC35F5, SLC35F6,
SLC35G1, SLC35G2, SLC36A1, SLC36A4, SLC37A1, SLC37A2, SLC37A3, SLC37A4, SLC38A1, SLC38A10, SLC38A12, SLC38A2, SLC38A2-AS1, SLC38A4, SLC38A4-AS1, SLC38A6, SLC38A7, SLC38A9, SLC39A1, SLC39A10, SLC39A11, SLC39A13, SLC39A13-AS1, SLC39A14, SLC39A3,
SLC39A6, SLC39A7, SLC39A8, SLC39A9, SLC3A2, SLC41A1, SLC41A2, SLC41A3, SLC41A3-AS1, SLC43A2, SLC43A3, SLC44A1, SLC45A3, SLC45A4, SLC46A1, SLC46A3, SLC47A1, SLC48A1, SLC49A3, SLC49A4, SLC4A1AP, SLC4A1APP2, SLC4A2, SLC4A3, SLC4A7,
SLC4A8, SLC50A1, SLC52A1, SLC52A2, SLC5A10, SLC5A3, SLC5A4-AS1, SLC5A6, SLC60A1, SLC60A2, SLC60A2-DT, SLC61A1, SLC66A1, SLC66A2, SLC66A3, SLC67A1, SLC67A2, SLC68A1, SLC6A15, SLC6A6, SLC6A8, SLC71A1, SLC71A2, SLC71A3P, SLC75A1,
SLC7A1, SLC7A11, SLC7A2, SLC7A5, SLC7A6, SLC7A6OS, SLC7A7, SLC8A1, SLC8B1, SLC9A1, SLC9A3-OT1, SLC9A5, SLC9A6, SLC9A7, SLC9A8, SLC9B1, SLC9B2, SLC9D1, SLCO4A1, SLCO5A1, SLF1, SLF2, SLFN12, SLIRP, SLIRP-OT1,
SLIT3, SLK, SLMAP, SLPI, SLTM, SLU7, SLX4, SLX4IP, SLX9, SMAD1, SMAD2, SMAD3, SMAD4, SMAD5, SMAD6, SMAD7, SMAD9, SMAP1, SMAP2, SMARCA1, SMARCA2, SMARCA4, SMARCA5, SMARCAD1, SMARCAD1-DT,
SMARCAL1, SMARCB1, SMARCC1, SMARCC2, SMARCD1, SMARCD2, SMARCD3, SMARCE1, SMC1A, SMC1B, SMC2, SMC3, SMC4, SMC5, SMC6, SMCHD1, SMCO4, SMCR8, SMDT1, SMG1, SMG1P1, SMG1P3, SMG5, SMG6, SMG7,
SMG7-AS1, SMG8, SMG9, SMIM10, SMIM10L1, SMIM12, SMIM13, SMIM14, SMIM14-DT, SMIM15, SMIM19, SMIM2-AS1, SMIM20, SMIM26, SMIM30, SMIM7, SMKR1, SMNDC1, SMO, SMOX, SMPD1, SMPD2, SMPD3, SMPD4, SMPD4BP,
SMS, SMTN, SMU1, SMUG1, SMURF1, SMURF2, SMYD2, SMYD3, SMYD4, SMYD5, SNAI1, SNAI2, SNAI3-AS1, SNAP23, SNAP25, SNAP25-AS1, SNAP29, SNAP47, SNAPC1, SNAPC2, SNAPC3, SNAPC4, SNAPC5, SNAPIN, SNCAIP-AS3,
SND1, SNF8, SNHG1, SNHG10, SNHG11, SNHG12, SNHG15, SNHG16, SNHG17, SNHG19, SNHG20, SNHG21, SNHG25, SNHG28, SNHG29, SNHG3, SNHG31, SNHG32, SNHG33, SNHG4, SNHG5, SNHG7, SNHG8, SNIP1, SNN,
SNORA13, SNORA14B, SNORA16A, SNORA17A, SNORA21, SNORA24, SNORA26, SNORA44, SNORA48, SNORA50C, SNORA57, SNORA68, SNORA71D, SNORA72, SNORA73B, SNORA78, SNORA7A, SNORA80B, SNORA84, SNORA9, SNORD101, SNORD104, SNORD118, SNORD12C, SNORD13,
SNORD15A, SNORD2, SNORD23, SNORD24, SNORD25, SNORD26, SNORD27, SNORD32A, SNORD33, SNORD34, SNORD35B, SNORD36B, SNORD42B, SNORD43, SNORD45C, SNORD46, SNORD48, SNORD49A, SNORD50B, SNORD54, SNORD55, SNORD58A, SNORD58B, SNORD59A, SNORD60,
SNORD65, SNORD84, SNORD95, SNRK, SNRNP200, SNRNP25, SNRNP27, SNRNP35, SNRNP40, SNRNP48, SNRNP70, SNRPA, SNRPA1, SNRPA1-DT, SNRPB, SNRPB2, SNRPC, SNRPD1, SNRPD2, SNRPD3, SNRPE, SNRPF, SNRPF-DT, SNRPG, SNRPN,
SNTB1, SNTB2, SNU13, SNUPN, SNURF, SNW1, SNX1, SNX11, SNX12, SNX13, SNX14, SNX15, SNX16, SNX17, SNX18, SNX19, SNX2, SNX21, SNX24, SNX25, SNX27, SNX29, SNX3, SNX30, SNX30-DT,
SNX32, SNX33, SNX4, SNX5, SNX6, SNX7, SNX8, SNX9, SOAT1, SOBP, SOCS1, SOCS2, SOCS2-AS1, SOCS3, SOCS3-DT, SOCS4, SOCS5, SOCS6, SOCS7, SOD1, SOD2, SON, SORBS1, SORBS2, SORBS3,
SORD, SORL1, SORT1, SOS1, SOS2, SOWAHC, SOX12, SOX13, SOX2, SOX2-OT, SOX6, SOX9-AS1, SP1, SP100, SP110, SP140L, SP2, SP3, SP4, SPA17, SPACA5, SPACA6, SPACA9, SPAG1, SPAG16,
SPAG4, SPAG5, SPAG7, SPAG8, SPAG9, SPARC, SPART, SPART-AS1, SPAST, SPATA1, SPATA13, SPATA17, SPATA18, SPATA2, SPATA20, SPATA2L, SPATA33, SPATA4, SPATA6L, SPATA7, SPATS2, SPATS2L, SPC24, SPC25, SPCS1,
SPCS2, SPCS3, SPCS3-AS1, SPDL1, SPECC1, SPECC1-DT, SPECC1L, SPECC1L-ADORA2A, SPEF2, SPEG, SPEN, SPESP1, SPG11, SPG21, SPHK1, SPHK2, SPICE1, SPIDR, SPIN1, SPIN2B, SPIN3, SPIN4, SPINDOC, SPINT2, SPIRE1,
SPIRE2, SPNS1, SPNS2, SPO11, SPOCD1, SPOP, SPOPL, SPOUT1, SPPL2A, SPPL2B, SPPL3, SPR, SPRED1, SPRED2, SPRED3, SPRING1, SPRTN, SPRY1, SPRY2, SPRY4, SPRYD3, SPRYD4, SPRYD7, SPSB3, SPTAN1,
SPTB, SPTBN1, SPTBN4, SPTBN5, SPTLC1, SPTLC2, SPTSSA, SPTY2D1, SQLE, SQLE-DT, SQOR, SQSTM1, SRA1, SRBD1, SRCAP, SRCAP-AS1, SRD5A1, SRD5A3, SRD5A3-AS1, SREBF1, SREBF2, SREK1, SREK1IP1, SRF, SRFBP1,
SRGAP1, SRGAP2, SRGAP3, SRI, SRM, SRP14, SRP14-DT, SRP19, SRP54, SRP68, SRP72, SRP9, SRPK1, SRPK2, SRPK3, SRPRA, SRPRB, SRPX, SRR, SRRD, SRRM1, SRRM2, SRRM2-AS1, SRRM3, SRRM4,
SRRM5, SRRT, SRSF1, SRSF10, SRSF11, SRSF2, SRSF3, SRSF4, SRSF5, SRSF6, SRSF7, SRSF8, SRSF9, SRXN1, SS18, SS18L1, SS18L2, SSB, SSBP1, SSBP2, SSBP3, SSBP4, SSH1, SSH2, SSH3,
SSNA1, SSPN, SSPN-AS1, SSR1, SSR1P2, SSR2, SSR3, SSR4, SSR4P1, SSRP1, SSTR2, SSTR5, SSTR5-AS1, SSU72, SSU72-AS1, SSX2IP, ST13, ST3GAL1, ST3GAL2, ST3GAL3, ST3GAL4, ST3GAL5, ST3GAL6, ST6GAL1, ST6GAL2,
ST6GALNAC2, ST6GALNAC3, ST6GALNAC4, ST6GALNAC6, ST7-AS1, ST7-OT4, ST7L, ST8SIA1, ST8SIA6, STAC, STAC2, STAG1, STAG1-DT, STAG2, STAG3L1, STAG3L3, STAG3L4, STAG3L5P, STAM, STAM-DT, STAM2, STAMBP, STAP2, STAR, STARD10,
STARD3, STARD3NL, STARD4, STARD6, STARD7, STARD9, STAT1, STAT2, STAT3, STAT4-AS1, STAT6, STAU1, STAU2, STEAP1, STEAP2, STEAP2-AS1, STEAP3, STEEP1, STIL, STIM1, STIM1-AS1, STIM2, STIM2-AS1, STIMATE, STIMATE-MUSTN1,
STIP1, STK10, STK11, STK11IP, STK16, STK17A, STK17B, STK24, STK25, STK26, STK32C, STK33, STK35, STK36, STK38, STK38L, STK4, STK4-DT, STK40, STKLD1, STMN1, STMN3, STMP1, STN1, STOML1,
STOML2, STOX1, STPG1, STPG2, STRADA, STRADB, STRAP, STRBP, STRIP1, STRN, STRN3, STRN4, STT3A, STT3A-AS1, STT3B, STUB1, STUB1-DT, STX10, STX12, STX16, STX16-NPEPL1, STX17, STX18, STX18-AS1, STX1A,
STX1B, STX2, STX3, STX4, STX5, STX5-DT, STX6, STX7, STX8, STXBP1, STXBP2, STXBP3, STXBP4, STXBP5, STXBP5-AS1, STYX, STYXL1, SUB1, SUCLA2, SUCLA2-AS1, SUCLG1, SUCLG2, SUCLG2-DT, SUCO, SUDS3,
SUFU, SUGCT, SUGP1, SUGP2, SUGT1, SUGT1-DT, SUGT1P1, SUGT1P3, SUGT1P4-STRA6LP, SUGT1P4-STRA6LP-CCDC180, SULF2, SULT2B1, SULT4A1, SULT6B1, SUMF2, SUMO1, SUMO2, SUMO3, SUN1, SUN2, SUPT16H, SUPT20H, SUPT3H, SUPT4H1, SUPT5H,
SUPT6H, SUPT7L, SUPV3L1, SURF1, SURF2, SURF4, SURF6, SUSD1, SUSD4, SUSD6, SUV39H1, SUV39H2, SVBP, SVIL, SVIL-AS1, SVIP, SWAP70, SWI5, SWT1, SYAP1, SYBU, SYCE1, SYCE2, SYCP2, SYDE1,
SYDE2, SYF2, SYMPK, SYN1, SYN3, SYNCRIP, SYNE1, SYNE3-AS1, SYNE4, SYNGAP1, SYNGR1, SYNGR2, SYNGR4, SYNJ1, SYNJ2, SYNJ2BP, SYNJ2BP-COX16, SYNM, SYNPO, SYNRG, SYP, SYPL1, SYS1, SYS1-DBNDD2, SYT11,
SYT12, SYT14, SYT17, SYT6, SYT7, SYT8, SYT9, SYTL1, SYTL2, SYVN1, SZRD1, SZT2, TAB1, TAB2, TAB3, TACC1, TACC2, TACC3, TACO1, TADA1, TADA2A, TADA2B, TADA3, TAF1, TAF10,
TAF11, TAF12, TAF13, TAF15, TAF1A, TAF1A-AS1, TAF1B, TAF1C, TAF1D, TAF2, TAF3, TAF4, TAF4B, TAF5, TAF5L, TAF6, TAF6L, TAF7, TAF8, TAF9, TAF9B, TAFA2, TAFA5, TAFAZZIN, TAGAP-AS1,
TAGLN2, TALDO1, TAMM41, TANC1, TANGO2, TANGO6, TANK, TAOK1, TAOK2, TAOK3, TAP1, TAPBP, TAPBPL, TAPT1, TAPT1-AS1, TARBP1, TARBP2, TARDBP, TARS1, TARS2, TARS3, TAS1R1, TAS1R3, TASOR, TASOR2,
TASP1, TAT-AS1, TATDN1, TATDN2, TATDN3, TAX1BP1, TAX1BP1-AS1, TAX1BP3, TBC1D1, TBC1D10A, TBC1D10B, TBC1D12, TBC1D13, TBC1D14, TBC1D15, TBC1D16, TBC1D17, TBC1D19, TBC1D2, TBC1D20, TBC1D21, TBC1D22A, TBC1D22B, TBC1D23, TBC1D24,
TBC1D25, TBC1D2B, TBC1D31, TBC1D32, TBC1D4, TBC1D5, TBC1D8, TBC1D8-AS1, TBC1D9, TBC1D9B, TBCA, TBCB, TBCCD1, TBCD, TBCEL, TBCK, TBK1, TBKBP1, TBL1X, TBL1XR1, TBL2, TBL3, TBP, TBPL1, TBX10,
TBX18, TBX2, TBX20, TBX3, TBX4, TBX6, TBXA2R, TBXAS1, TCAF1, TCAIM, TCAM1P, TCEA1, TCEA2, TCEANC, TCEANC2, TCERG1, TCERG1L, TCF12, TCF19, TCF20, TCF23, TCF25, TCF3, TCF4, TCF7,
TCF7L1, TCF7L2, TCFL5, TCHP, TCOF1, TCP1, TCP11L1, TCP11L2, TCTA, TCTN1, TCTN2, TCTN3, TDG, TDP1, TDP2, TDRD3, TDRD5, TDRD7, TDRKH, TDRKH-AS1, TDRP, TEAD1, TEAD3, TEAD4, TEC,
TECPR1, TECPR2, TECR, TEDC1, TEDC2, TEDC2-AS1, TEF, TEFM, TELO2, Telomerase-vert, TEN1, TEN1-CDK3, TENM2, TENM3, TENM4-AS1, TENT2, TENT4A, TENT4B, TENT5A, TENT5C-DT, TEP1, TEPSIN, TERC, TERF1, TERF2,
TERT, TESMIN, TESPA1, TET2, TEX10, TEX12, TEX14, TEX14BP, TEX2, TEX22, TEX261, TEX264, TEX30, TEX38, TEX41, TEX9, TFAM, TFAP2A, TFAP2C, TFAP4, TFB1M, TFB2M, TFCP2, TFDP1, TFDP2,
TFE3, TFEB, TFG, TFIP11, TFIP11-DT, TFPT, TFRC, TGDS, TGFA, TGFB1, TGFB2, TGFB3, TGFBI, TGFBR1, TGFBR2, TGFBR3, TGFBR3L, TGFBRAP1, TGIF1, TGIF2, TGIF2-RAB5IF, TGM2, TGOLN2, TGS1, THADA,
THAP1, THAP10, THAP11, THAP12, THAP2, THAP4, THAP5, THAP6, THAP7, THAP7-AS1, THAP8, THAP9, THAP9-AS1, THBS1, THBS2, THBS3, THBS3-AS1, THBS4, THEM4, THEM6, THG1L, THNSL1, THOC1, THOC2, THOC3,
THOC5, THOC6, THOC7, THOP1, THRA, THRAP3, THSD1, THSD4, THTPA, THUMPD1, THUMPD2, THUMPD3, THUMPD3-AS1, THY1, THYN1, TIA1, TIAL1, TIAM1, TIAM1-AS1, TICAM1, TICRR, TIE1, TIFA, TIGAR, TIGD1,
TIGD2, TIGD3, TIGD4, TIGD5, TIGD6, TIGD7, TIMCC, TIMELESS, TIMM10, TIMM10B, TIMM13, TIMM17A, TIMM17B, TIMM21, TIMM22, TIMM23, TIMM23B, TIMM29, TIMM44, TIMM50, TIMM8A, TIMM8B, TIMM9, TIMMDC1, TIMP1,
TIMP2, TINF2, TIPARP, TIPE1, TIPIN, TIPRL, TIRAP, TJAP1, TJP1, TJP2, TJP3, TK1, TK2, TKFC, TKT, TLCD1, TLCD2, TLCD3A, TLCD3B, TLCD5, TLE1, TLE1-DT, TLE3, TLE4, TLE5,
TLE6, TLK1, TLK2, TLL2, TLN1, TLN2, TLNRD1, TLR5, TM2D1, TM2D2, TM2D3, TM4SF1, TM4SF1-AS1, TM4SF19, TM4SF19-AS1, TM4SF4, TM7SF2, TM7SF3, TM9SF1, TM9SF2, TM9SF3, TM9SF4, TMA16, TMA7, TMBIM1,
TMBIM4, TMBIM6, TMC6, TMC7, TMCC1, TMCC1-DT, TMCC2, TMCO1, TMCO5A, TMCO6, TMED1, TMED10, TMED2, TMED3, TMED4, TMED5, TMED7, TMED7-TICAM2, TMED8, TMED9, TMEFF2, TMEM101, TMEM102, TMEM105, TMEM106B,
TMEM106C, TMEM107, TMEM109-DT, TMEM11, TMEM11-DT, TMEM115, TMEM116, TMEM117, TMEM120A, TMEM120B, TMEM121, TMEM123, TMEM123-DT, TMEM126A, TMEM126B, TMEM127, TMEM128, TMEM129, TMEM131, TMEM131L, TMEM132A, TMEM134, TMEM135, TMEM138, TMEM141,
TMEM143, TMEM147, TMEM147-AS1, TMEM14A, TMEM14B, TMEM14B-DT, TMEM14C, TMEM150A, TMEM154, TMEM158, TMEM160, TMEM161A, TMEM161B, TMEM161B-DT, TMEM165, TMEM167A, TMEM167B, TMEM167B-DT, TMEM168, TMEM169, TMEM17, TMEM170A, TMEM170B, TMEM175, TMEM177,
TMEM178B, TMEM179, TMEM179B, TMEM18, TMEM18-DT, TMEM181, TMEM182, TMEM183A, TMEM184A, TMEM184B, TMEM184C, TMEM185A, TMEM185B, TMEM186, TMEM187, TMEM192, TMEM198, TMEM198B, TMEM200A, TMEM200B, TMEM201, TMEM203, TMEM204, TMEM205, TMEM208,
TMEM209, TMEM214, TMEM216, TMEM217, TMEM218, TMEM219, TMEM220, TMEM220-AS1, TMEM222, TMEM223, TMEM229B, TMEM230, TMEM231, TMEM232, TMEM234, TMEM237, TMEM242, TMEM243, TMEM245, TMEM248, TMEM25, TMEM250, TMEM253, TMEM254, TMEM255A,
TMEM256, TMEM258, TMEM259, TMEM260, TMEM263, TMEM263-DT, TMEM266, TMEM267, TMEM268, TMEM30A-DT, TMEM33, TMEM35B, TMEM37, TMEM38A, TMEM38B, TMEM39A, TMEM39B, TMEM40, TMEM41A, TMEM41B, TMEM42, TMEM43, TMEM44, TMEM45A, TMEM50A,
TMEM50B, TMEM51, TMEM51-AS1, TMEM52, TMEM53, TMEM59, TMEM60, TMEM62, TMEM63A, TMEM63B, TMEM64, TMEM65, TMEM67, TMEM68, TMEM69, TMEM70, TMEM71, TMEM79, TMEM80, TMEM82, TMEM86A, TMEM87A, TMEM87B, TMEM9, TMEM91,
TMEM92, TMEM94, TMEM95, TMEM97, TMEM9B, TMF1, TMLHE, TMOD2, TMOD3, TMPO, TMPO-AS1, TMPOP2, TMPPE, TMSB10, TMSB4X, TMSB4XP4, TMTC1, TMTC2, TMTC3, TMTC4, TMUB1, TMUB2, TMX1, TMX2, TMX2-CTNND1,
TMX3, TMX4, TNFAIP1, TNFAIP2, TNFAIP3, TNFAIP8, TNFRSF10A, TNFRSF10A-DT, TNFRSF10B, TNFRSF10B-AS1, TNFRSF10C, TNFRSF11A, TNFRSF12A, TNFRSF14, TNFRSF19, TNFRSF1A, TNFRSF21, TNFSF10, TNFSF13, TNFSF14, TNFSF9, TNIK, TNIP1, TNIP2, TNK2,
TNKS, TNKS2, TNKS2-DT, TNNC2, TNNT1, TNPO1, TNPO2, TNPO3, TNRC18, TNRC6A, TNRC6B, TNRC6C, TNRC6C-AS1, TNS1, TNS2, TNS2-AS1, TNS3, TNS4, TOB1, TOB1-AS1, TOB2, TOE1, TOGARAM1, TOLLIP, TOLLIP-DT,
TOM1, TOM1L1, TOM1L2, TOMM20, TOMM20L, TOMM22, TOMM34, TOMM40, TOMM5, TOMM6, TOMM7, TOMM70, TONSL, TOP1, TOP1MT, TOP2A, TOP2B, TOP3A, TOP3B, TOP6BL, TOPBP1, TOPORS, TOR1A, TOR1AIP1, TOR1AIP2,
TOR1B, TOR2A, TOR3A, TOR4A, TOX4, TP53, TP53BP1, TP53BP2, TP53I11, TP53I13, TP53I3, TP53INP2, TP53RK, TP53TG1, TP53TG5, TP73, TPCN2, TPD52, TPD52L2, TPGS1, TPGS2, TPI1, TPI1P2, TPK1, TPM1,
TPM2, TPM3, TPM3P9, TPM4, TPMT, TPP1, TPP2, TPR, TPRA1, TPRG1, TPRG1L, TPRKB, TPRN, TPST1, TPST2, TPT1, TPX2, TRA2A, TRA2B, TRABD, TRABD-AS1, TRADD, TRAF2, TRAF3, TRAF3IP2,
TRAF3IP2-AS1, TRAF4, TRAF5, TRAF6, TRAF7, TRAFD1, TRAIP, TRAJ7, TRAK1, TRAK2, TRAM1, TRAM1L1, TRAM2, TRAM2-AS1, TRAP1, TRAPPC1, TRAPPC10, TRAPPC11, TRAPPC12, TRAPPC13, TRAPPC14, TRAPPC2, TRAPPC2B, TRAPPC2L, TRAPPC3,
TRAPPC4, TRAPPC5, TRAPPC6A, TRAPPC6B, TRAPPC8, TRAPPC9, TRBV14, TRCR1, TRDMT1, TRERF1, TREX1, TREX2, TRGV7, TRHDE, TRIAP1, TRIB1, TRIB2, TRIB3, TRIM11, TRIM13, TRIM16, TRIM16L, TRIM17, TRIM2, TRIM23,
TRIM24, TRIM25, TRIM26, TRIM27, TRIM28, TRIM29, TRIM3, TRIM32, TRIM33, TRIM35, TRIM36, TRIM37, TRIM38, TRIM39, TRIM4, TRIM41, TRIM44, TRIM45, TRIM46, TRIM47, TRIM52, TRIM56, TRIM59, TRIM59-IFT80, TRIM6,
TRIM6-TRIM34, TRIM65, TRIM68, TRIM69, TRIM7, TRIM8, TRIM9, TRIO, TRIOBP, TRIP10, TRIP11, TRIP12, TRIP13, TRIP4, TRIP6, TRIQK, TRIR, TRIT1, TRMO, TRMT1, TRMT10A, TRMT10C, TRMT11, TRMT112, TRMT13,
TRMT1L, TRMT2A, TRMT44, TRMT5, TRMT6, TRMT61A, TRMT61B, TRMU, TRNAU1AP, TRNP1, TRNT1, TRO, TROAP, TRPC1, TRPC4AP, TRPM7, TRPS1, TRPT1, TRPV2, TRPV3, TRRAP, TRUB1, TRUB2, TSACC, TSC1,
TSC2, TSC22D1, TSC22D1-AS1, TSC22D2, TSC22D3, TSC22D4, TSEN15, TSEN2, TSEN34, TSEN54, TSFM, TSG101, TSGA10, TSHR, TSHZ1, TSHZ2, TSHZ3, TSKU, TSKU-AS1, TSLIG1, TSLIG2, TSLIG3B, TSLIG3C, TSN, TSNARE1,
TSNAX, TSNAX-DISC1, TSNAX-DT, TSNAXIP1, TSPAN1, TSPAN10, TSPAN12, TSPAN13, TSPAN14, TSPAN17, TSPAN19, TSPAN3, TSPAN31, TSPAN32, TSPAN33, TSPAN4, TSPAN5, TSPAN7, TSPAN9, TSPO, TSPYL1, TSPYL2, TSPYL4, TSPYL5, TSR1,
TSR2, TSR3, TSSC2, TSSC4, TSSK3, TSSK6, TST, TSTD1, TSTD2, TSTD3, TTBK2, TTC1, TTC12, TTC12-DT, TTC13, TTC14, TTC14-DT, TTC16, TTC17, TTC19, TTC21A, TTC21B, TTC23, TTC23L, TTC23L-AS1,
TTC27, TTC28, TTC28-AS1, TTC3, TTC31, TTC32, TTC33, TTC36-AS1, TTC38, TTC39A, TTC4, TTC41P, TTC5, TTC6, TTC7A, TTC8, TTC9, TTC9-DT, TTC9C, TTF1, TTF2, TTI1, TTI2, TTK, TTL,
TTLL1, TTLL11, TTLL12, TTLL4, TTLL5, TTLL7, TTLL9, TTPAL, TTYH1, TTYH2, TTYH3, TUBA1A, TUBA1B, TUBA1C, TUBA3C, TUBA3FP, TUBA4A, TUBB, TUBB2A, TUBB3, TUBB4B, TUBB6, TUBD1, TUBE1, TUBG1,
TUBG2, TUBGCP2, TUBGCP3, TUBGCP4, TUBGCP5, TUBGCP6, TUFM, TUFT1, TUG1, TULP3, TULP4, TUSC1, TUSC2, TUSC3, TUT1, TUT4, TUT7, TVP23B, TVP23C, TVP23C-CDRT4, TWF1, TWF2, TWF2-DT, TWIST1, TWNK,
TWSG1, TWSG1-DT, TXLNA, TXLNG, TXN, TXN2, TXNDC11, TXNDC12, TXNDC15, TXNDC16, TXNDC17, TXNDC5, TXNDC9, TXNIP, TXNL1, TXNL4A, TXNL4B, TXNRD1, TXNRD2, TXNRD3, TYK2, TYMS, TYRO3, TYSND1, TYW1,
TYW1B, TYW2, TYW3, TYW5, TZMP1, U2AF1, U2AF1L4, U2AF2, U2SURP, U2SURP-AS1, U47924.1, U47924.2, U7, UACA, UAP1, UAP1L1, UBA1, UBA2, UBA3, UBA5, UBA52, UBA6, UBA6-DT, UBAC1, UBAC2,
UBAC2-AS1, UBALD1, UBALD2, UBAP1, UBAP2, UBAP2L, UBB, UBC, UBE2A, UBE2B, UBE2C, UBE2D1, UBE2D2, UBE2D3, UBE2D4, UBE2E1, UBE2E2, UBE2E2-DT, UBE2E3, UBE2F, UBE2F-SCLY, UBE2G1, UBE2G2, UBE2H, UBE2I,
UBE2J1, UBE2J2, UBE2K, UBE2L3, UBE2L5, UBE2L6, UBE2M, UBE2N, UBE2O, UBE2Q1, UBE2Q2, UBE2Q2P1, UBE2Q2P13, UBE2QL1, UBE2R2, UBE2S, UBE2T, UBE2V1, UBE2V2, UBE2W, UBE2Z, UBE3A, UBE3B, UBE3C, UBE3D,
UBE4A, UBE4B, UBFD1, UBIAD1, UBL4A, UBL5, UBL7, UBL7-DT, UBLCP1, UBN1, UBN2, UBOX5, UBP1, UBQLN1, UBQLN1-AS1, UBQLN2, UBQLN4, UBR1, UBR2, UBR3, UBR4, UBR5, UBR7, UBTD1, UBTF,
UBXN1, UBXN2A, UBXN2B, UBXN4, UBXN6, UBXN7, UBXN8, UCA1, UCHL1, UCHL1-DT, UCHL3, UCHL5, UCK1, UCK2, UCKL1, UCN2, UCP1, UCP2, UEVLD, UFC1, UFD1, UFD1-AS1, UFL1, UFM1, UFSP1,
UFSP2, UGCG, UGDH, UGDH-AS1, UGGT1, UGGT2, UGP2, UHMK1, UHRF1, UHRF2, UIMC1, ULBP1, ULBP3, ULK1, ULK2, ULK3, ULK4, UMAD1, UMPS, UNC119B, UNC13D, UNC45A, UNC50, UNC5A, UNC5B,
UNC5C, UNC79, UNC93B1, UNG, UNK, UNKL, UNKL-AS1, UPF1, UPF2, UPF3A, UPF3B, UPK2, UPP1, UPP2, UPRT, UQCC1, UQCC2, UQCC3, UQCC4, UQCC5, UQCC6, UQCR10, UQCR11, UQCRB, UQCRBP2,
UQCRC1, UQCRC2, UQCRFS1-DT, UQCRH, UQCRQ, URAHP, URB1, URB2, URGCP, URGCP-MRPS24, URI1, URM1, UROD, UROS, USB1, USE1, USF1, USF2, USF3, USH1C, USHBP1, USO1, USP1, USP10, USP11,
USP12, USP13, USP14, USP15, USP16, USP19, USP2, USP2-AS1, USP20, USP21, USP22, USP24, USP25, USP27X, USP27X-DT, USP28, USP3, USP3-AS1, USP30, USP31, USP32, USP33, USP34, USP34-DT, USP35,
USP36, USP37, USP38, USP38-DT, USP39, USP4, USP40, USP42, USP43, USP45, USP46, USP46-DT, USP47, USP48, USP49, USP5, USP53, USP54, USP6NL, USP6NL-AS1, USP7, USP8, USP9X, USPL1, UST,
UTP11, UTP14A, UTP15, UTP18, UTP20, UTP23, UTP25, UTP3, UTP4, UTP6, UTS2B, UVSSA, UXS1, UXT, UXT-AS1, VAC14, VAMP1, VAMP2, VAMP3, VAMP4, VAMP7, VAMP8, VANGL1, VAPA, VAPB,
VARS1, VARS2, VASH1, VASH2, VASN, VASP, Vault-3, VAV2, VAV3, VAX2, VCF1, VCF2, VCP, VCPIP1, VCPKMT, VDAC1, VDAC2, VDAC3, VEGFA, VEGFB, VEGFC, VEPH1, VEZF1, VEZT, VGF,
VGLL1, VGLL3, VGLL4, VHL, VIM, VIM-AS1, VIPAS39, VIRMA, VIRMA-DT, VKORC1, VKORC1L1, VMA12, VMA21, VMA22, VMAC, VMP1, VNN3P, VOPP1, VPS11, VPS13A, VPS13A-AS1, VPS13B, VPS13B-DT, VPS13C, VPS13D,
VPS16, VPS18, VPS25, VPS26A, VPS26B, VPS26C, VPS28, VPS29, VPS33A, VPS33B, VPS33B-DT, VPS35, VPS35L, VPS36, VPS37A, VPS37B, VPS37C, VPS37D, VPS39, VPS41, VPS45, VPS4A, VPS4B, VPS50, VPS51,
VPS52, VPS53, VPS54, VPS72, VPS8, VPS9D1, VPS9D1-AS1, VRK1, VRK2, VRK3, VRTN, VSIG10, VSIG10L, VSIR, VSNL1, VSTM2L, VTA1, VTI1A, VTI1B, VTN, VTRNA1-1, VTRNA1-2, VTRNA1-3, VTRNA2-1, VWA5B2,
VWA7, VWA8, VWA8-AS1, WAC, WAPL, WAPL-DT, WARS1, WARS2, WARS2-AS1, WAS, WASF1, WASF2, WASF3, WASHC2A, WASHC2C, WASHC2FP, WASHC3, WASHC4, WASHC5, WASL, WASL-DT, WBP11, WBP2, WBP4, WDCP,
WDFY1, WDFY2, WDFY3, WDFY3-AS2, WDHD1, WDPCP, WDR1, WDR11, WDR11-DT, WDR12, WDR13, WDR17, WDR18, WDR19, WDR20, WDR24, WDR25, WDR26, WDR27, WDR3, WDR31, WDR33, WDR35, WDR35-DT, WDR36,
WDR37, WDR38, WDR4, WDR41, WDR43, WDR44, WDR45, WDR45B, WDR46, WDR47, WDR48, WDR5, WDR53, WDR54, WDR55, WDR59, WDR5B, WDR5B-DT, WDR6, WDR62, WDR7, WDR70, WDR73, WDR74, WDR75,
WDR76, WDR77, WDR81, WDR82, WDR83, WDR83OS, WDR87, WDR89, WDR90, WDR93, WDSUB1, WDTC1, WEE1, WEE2-AS1, WFDC3, WHAMM, WHR1, WHRN, WIPF1, WIPF2, WIPI1, WIPI2, WIZ, WLS, WNK1,
WNK3, WNT10A, WNT10B, WNT2B, WNT5A, WRAP53, WRAP73, WRN, WRNIP1, WSB1, WSB2, WT1, WT1-AS, WTAP, WTIP, WWC1, WWC2, WWC2-AS2, WWC3, WWOX, WWP1, WWP2, WWTR1, WWTR1-AS1, XAB2,
XAGE5, XBP1, XDH, XIAP, XIRP2, XIST, XKR5, XKR6, XKR9, XNDC1N, XPA, XPC, XPNPEP1, XPNPEP3, XPO1, XPO4, XPO5, XPO6, XPO7, XPOT, XRCC1, XRCC2, XRCC3, XRCC4, XRCC5,
XRCC6, XRN1, XRN2, XRRA1, XTBD1, XXYLT1, XYLB, XYLT2, YAE1, YAE1-DT, YAF2, YAP1, YAP1-DT, YARS1, YARS2, YBEY, YBX1, YBX3, YDJC, YEATS2, YEATS4, YES1, YIF1A, YIF1B, YIPF2,
YIPF3, YIPF4, YIPF5, YIPF6, YIPF7, YJU2, YJU2B, YKT6, YLPM1, YME1L1, YOD1, YPEL5, YRDC, YTHDC1, YTHDC2, YTHDF1, YTHDF2, YTHDF3, YWHAB, YWHAE, YWHAG, YWHAH, YWHAQ, YWHAZ, YY1,
YY1AP1, Y_RNA, Z82244.2, Z93241.1, Z93930.2, Z94721.1, Z95114.4, Z97653.1, Z98752.1, Z98752.4, Z99572.1, Z99774.1, Z99943.1, ZAR1L, ZBBX, ZBED1, ZBED11, ZBED3, ZBED3-AS1, ZBED4, ZBED5, ZBED5-AS1, ZBED6, ZBED8, ZBED8L,
ZBTB1, ZBTB10, ZBTB11, ZBTB11-AS1, ZBTB12, ZBTB14, ZBTB17, ZBTB18, ZBTB2, ZBTB20, ZBTB20-AS4, ZBTB21, ZBTB24, ZBTB25, ZBTB26, ZBTB3, ZBTB33, ZBTB34, ZBTB35, ZBTB37, ZBTB38, ZBTB39, ZBTB4, ZBTB40, ZBTB41,
ZBTB42, ZBTB43, ZBTB44, ZBTB44-DT, ZBTB45, ZBTB48, ZBTB49, ZBTB5, ZBTB6, ZBTB7A, ZBTB9, ZC2HC1A, ZC2HC1C, ZC3H10, ZC3H11A, ZC3H12A, ZC3H12C, ZC3H13, ZC3H14, ZC3H15, ZC3H18, ZC3H3, ZC3H4, ZC3H6, ZC3H7A,
ZC3H7B, ZC3H8, ZC3HAV1, ZC3HAV1L, ZC3HC1, ZC4H2, ZCCHC14, ZCCHC17, ZCCHC18, ZCCHC2, ZCCHC24, ZCCHC4, ZCCHC7, ZCCHC8, ZCCHC9, ZCRB1, ZCWPW1, ZCWPW2, ZDHHC1, ZDHHC12, ZDHHC13, ZDHHC14, ZDHHC16, ZDHHC17, ZDHHC18,
ZDHHC2, ZDHHC20, ZDHHC21, ZDHHC23, ZDHHC24, ZDHHC3, ZDHHC4, ZDHHC5, ZDHHC6, ZDHHC7, ZDHHC9, ZEB1, ZEB1-AS1, ZEB2, ZEB2-AS1, ZER1, ZFAND2A, ZFAND2A-DT, ZFAND2B, ZFAND3, ZFAND3-DT, ZFAND4, ZFAND5, ZFAND6, ZFAS1,
ZFAT, ZFAT-AS1, ZFC3H1, ZFHX2, ZFHX3-AS1, ZFP1, ZFP14, ZFP28, ZFP28-DT, ZFP30, ZFP36L1, ZFP36L2, ZFP37, ZFP41, ZFP62, ZFP64, ZFP69B, ZFP82, ZFP90, ZFP91, ZFPL1, ZFPM1, ZFR, ZFTA, ZFTRAF1,
ZFX, ZFX-AS1, ZFYVE1, ZFYVE16, ZFYVE19, ZFYVE21, ZFYVE26, ZFYVE27, ZFYVE28, ZFYVE9, ZGPAT, ZGRF1, ZHX1, ZHX1-C8orf76, ZHX2, ZHX3, ZIC1, ZIC2, ZIC4, ZKSCAN1, ZKSCAN2, ZKSCAN2-DT, ZKSCAN3, ZKSCAN4, ZKSCAN5,
ZKSCAN7, ZKSCAN8, ZMAT2, ZMAT3, ZMAT5, ZMIZ1, ZMIZ1-AS1, ZMIZ2, ZMPSTE24, ZMYM1, ZMYM3, ZMYM4, ZMYM5, ZMYM6, ZMYND10, ZMYND11, ZMYND12, ZMYND15, ZMYND19, ZMYND8, ZNF10, ZNF101, ZNF106, ZNF112, ZNF114,
ZNF12, ZNF121, ZNF132, ZNF133, ZNF134, ZNF135, ZNF136, ZNF138, ZNF14, ZNF140, ZNF142, ZNF143, ZNF143-AS1, ZNF146, ZNF148, ZNF155, ZNF16, ZNF165, ZNF169, ZNF17, ZNF174, ZNF175, ZNF18, ZNF180, ZNF181,
ZNF182, ZNF184, ZNF185, ZNF189, ZNF19, ZNF195, ZNF2, ZNF200, ZNF202, ZNF205, ZNF207, ZNF211, ZNF212, ZNF213, ZNF213-AS1, ZNF214, ZNF215, ZNF217, ZNF219, ZNF22-AS1, ZNF221, ZNF222, ZNF223, ZNF224, ZNF225,
ZNF225-AS1, ZNF226, ZNF227, ZNF23, ZNF230, ZNF230-DT, ZNF232, ZNF232-AS1, ZNF233, ZNF234, ZNF235, ZNF236, ZNF236-DT, ZNF239, ZNF24, ZNF248, ZNF25, ZNF25-DT, ZNF250, ZNF251, ZNF252P, ZNF252P-AS1, ZNF253, ZNF254, ZNF256,
ZNF26, ZNF260, ZNF263, ZNF264, ZNF266, ZNF267, ZNF268, ZNF271P, ZNF273, ZNF274, ZNF276, ZNF277, ZNF280B, ZNF280D, ZNF281, ZNF282, ZNF283, ZNF284, ZNF285, ZNF286A, ZNF286B, ZNF287, ZNF292, ZNF295-AS1, ZNF3,
ZNF30, ZNF300, ZNF302, ZNF304, ZNF316, ZNF317, ZNF318, ZNF319, ZNF32, ZNF322, ZNF324, ZNF324B, ZNF326, ZNF329, ZNF331, ZNF333, ZNF334, ZNF335, ZNF337, ZNF337-AS1, ZNF33A, ZNF33B, ZNF34, ZNF341, ZNF341-AS1,
ZNF343, ZNF345, ZNF346, ZNF35, ZNF350, ZNF354A, ZNF354B, ZNF354C, ZNF358, ZNF362, ZNF365, ZNF367, ZNF37A, ZNF37BP, ZNF383, ZNF384, ZNF385A, ZNF385D, ZNF391, ZNF394, ZNF395, ZNF397, ZNF398, ZNF407, ZNF407-AS1,
ZNF408, ZNF41, ZNF410, ZNF414, ZNF416, ZNF417, ZNF419, ZNF420, ZNF425, ZNF426, ZNF426-DT, ZNF428, ZNF430, ZNF431, ZNF432, ZNF436, ZNF436-AS1, ZNF438, ZNF44, ZNF444, ZNF445, ZNF446, ZNF449, ZNF45, ZNF451,
ZNF460, ZNF460-AS1, ZNF461, ZNF462, ZNF471, ZNF473, ZNF48, ZNF480, ZNF483, ZNF484, ZNF485, ZNF487, ZNF490, ZNF493, ZNF496, ZNF497, ZNF500, ZNF501, ZNF502, ZNF503, ZNF503-AS2, ZNF507, ZNF510, ZNF511, ZNF511-PRAP1,
ZNF512, ZNF512B, ZNF513, ZNF514, ZNF516, ZNF517, ZNF518A, ZNF518B, ZNF519, ZNF521, ZNF524, ZNF526, ZNF527, ZNF529, ZNF529-AS1, ZNF530, ZNF532, ZNF540, ZNF542P, ZNF543, ZNF544, ZNF546, ZNF547, ZNF548, ZNF549,
ZNF550, ZNF551, ZNF552, ZNF554, ZNF555, ZNF557, ZNF558, ZNF559, ZNF559-ZNF177, ZNF561, ZNF561-AS1, ZNF562, ZNF564, ZNF565, ZNF566, ZNF566-AS1, ZNF567, ZNF568, ZNF569, ZNF56P, ZNF57, ZNF570, ZNF571, ZNF571-AS1, ZNF573,
ZNF574, ZNF575, ZNF576, ZNF577, ZNF579, ZNF580, ZNF581, ZNF582, ZNF582-DT, ZNF583, ZNF584, ZNF585A, ZNF585B, ZNF586, ZNF587B, ZNF589, ZNF592, ZNF593, ZNF594, ZNF594-DT, ZNF595, ZNF596, ZNF598, ZNF599, ZNF605,
ZNF607, ZNF608, ZNF609, ZNF611, ZNF613, ZNF614, ZNF616, ZNF618, ZNF621, ZNF622, ZNF623, ZNF624, ZNF627, ZNF628, ZNF629, ZNF638, ZNF639, ZNF644, ZNF646, ZNF649-AS1, ZNF652, ZNF652-AS1, ZNF653, ZNF654, ZNF655,
ZNF658, ZNF664, ZNF667, ZNF667-AS1, ZNF668, ZNF669, ZNF670, ZNF670-ZNF695, ZNF672, ZNF674, ZNF674-AS1, ZNF675, ZNF677, ZNF678, ZNF679, ZNF680, ZNF684, ZNF687, ZNF687-AS1, ZNF688, ZNF689, ZNF691, ZNF691-DT, ZNF692, ZNF692-DT,
ZNF695, ZNF696, ZNF697, ZNF699, ZNF7, ZNF70, ZNF700, ZNF701, ZNF703, ZNF704, ZNF706, ZNF708, ZNF71, ZNF710, ZNF711, ZNF713, ZNF714, ZNF717, ZNF718, ZNF721, ZNF724, ZNF736, ZNF74, ZNF740, ZNF746,
ZNF747, ZNF747-DT, ZNF749, ZNF75A, ZNF75D, ZNF76, ZNF761, ZNF764, ZNF765, ZNF766, ZNF767P, ZNF768, ZNF77, ZNF770, ZNF771, ZNF773, ZNF774, ZNF775, ZNF776, ZNF778, ZNF778-DT, ZNF780A, ZNF780B, ZNF782, ZNF783,
ZNF785, ZNF786, ZNF787, ZNF789, ZNF79, ZNF790, ZNF791, ZNF792, ZNF799, ZNF8, ZNF8-DT, ZNF8-ERVK3-1, ZNF800, ZNF805, ZNF81, ZNF821, ZNF827, ZNF829, ZNF83, ZNF830, ZNF835, ZNF837, ZNF839, ZNF84, ZNF84-DT,
ZNF841, ZNF843, ZNF845, ZNF85, ZNF850, ZNF850-DT, ZNF852, ZNF860, ZNF862, ZNF865, ZNF875, ZNF878, ZNF879, ZNF891, ZNF892, ZNF91, ZNF92, ZNFX1, ZNG1E, ZNHIT1, ZNHIT2, ZNHIT3, ZNHIT6, ZNRD2, ZNRF1,
ZNRF2, ZNRF3, ZNRF3-AS1, ZP3, ZPR1, ZRANB2, ZRANB2-DT, ZRANB3, ZRSR2, ZSCAN12, ZSCAN16-AS1, ZSCAN18, ZSCAN2, ZSCAN20, ZSCAN21, ZSCAN22, ZSCAN23, ZSCAN25, ZSCAN26, ZSCAN29, ZSCAN30, ZSCAN31, ZSCAN32, ZSCAN5A, ZSCAN5A-AS1,
ZSCAN9, ZSWIM1, ZSWIM2, ZSWIM3, ZSWIM4, ZSWIM6, ZSWIM7, ZSWIM8, ZSWIM9, ZW10, ZWILCH, ZWINT, ZXDC, ZYG11A, ZYG11B, ZYX, ZZEF1, ZZZ3

Factor: BRCA1 (BRCA1 DNA repair associated)
